amyotrophic lateral sclerosis type 15
Caenorhabditis elegans, Alliance of Genome Resources disease annotations

An amyotrophic lateral sclerosis that has material basis in mutation in the UBQLN2 gene on chromosome X.

Identifier: DOID:0060206
Synonyms: ALS15; amyotrophic lateral sclerosis 15; amyotrophic lateral sclerosis 15, with or without frontotemporal dementia; UBQLN2-RELATED DISORDER
Parent terms: is a amyotrophic lateral sclerosis; is a frontotemporal dementia
Evidence codes: IEA electronic annotation

Associated genes (1):
- ubql-1 (Ubiquilin): implicated via orthology, IEA based on DSK2 (Sce), UBQLN2 (Hsa), Ubqn (Dme)
